# ATP2

Organism: Saccharomyces cerevisiae
Source: YeastEnrichr library PPI Hubs BioGRID 2018
Set type: interaction partners of the named gene

Genes (65):
- INH1 (ATPase inhibitor)
- RPN1 (proteasome regulatory particle base subunit RPN1)
- ATP8 (F1F0 ATP synthase subunit 8)
- TOM1 (E3 ubiquitin-protein ligase TOM1)
- KAP122 (Kap122p)
- COX2 (cytochrome c oxidase subunit 2)
- TMA108 (Tma108p)
- ATP11 (Atp11p)
- IRA2 (Ras GTPase activating protein IRA2)
- DSN1 (MIND complex subunit DSN1)
- AIM4 (Aim4p)
- CSN9 (Csn9p)
- CSE4 (centromeric DNA-binding histone H3-like protein CSE4)
- ATP4 (F1F0 ATP synthase subunit 4)
- HSP82 (Hsp90 family chaperone HSP82)
- MIC60 (Mic60p)
- IES3 (Ies3p)
- TUB3 (alpha-tubulin TUB3)
- PUF2 (Puf2p)
- DHH1 (DExD/H-box ATP-dependent RNA helicase DHH1)
- ATP17 (F1F0 ATP synthase subunit f)
- MFT1 (Mft1p)
- SSC1 (Hsp70 family ATPase SSC1)
- HSC82 (Hsp90 family chaperone HSC82)
- ATP16 (F1F0 ATP synthase subunit delta)
- URN1 (Urn1p)
- MET18 (Met18p)
- ATP6 (F1F0 ATP synthase subunit a)
- ATP18 (F1F0 ATP synthase subunit i)
- SAM50 (SAM complex subunit SAM50)
- YJL218W (acetyltransferase)
- SPB4 (ATP-dependent RNA helicase SPB4)
- IRC20 (E3 ubiquitin-protein ligase IRC20)
- ATP7 (F1F0 ATP synthase subunit d)
- NAB2 (mRNA-binding protein NAB2)
- IXR1 (DNA-binding transcription repressor IXR1)
- ATP3 (F1F0 ATP synthase subunit gamma)
- MYO1 (myosin 1)
- VMA21 (Vma21p)
- UBC
- BXI1 (Bxi1p)
- COX3 (cytochrome c oxidase subunit 3)
- ATP1 (F1F0 ATP synthase subunit alpha)
- ATP15 (F1F0 ATP synthase subunit epsilon)
- ATP14 (F1F0 ATP synthase subunit h)
- LSM1 (Lsm1p)
- ORC1 (origin recognition complex subunit 1)
- SSB2 (Hsp70 family ATPase SSB2)
- SGF29 (Sgf29p)
- EFG1 (Efg1p)
- RVB1 (RuvB family ATP-dependent DNA helicase pontin)
- SBP1 (Sbp1p)
- VID30 (glucose-induced degradation complex subunit VID30)
- TOM22 (Tom22p)
- OM14 (Om14p)
- RPN11 (proteasome regulatory particle lid subunit RPN11)
- SNF1 (AMP-activated serine/threonine-protein kinase catalytic subunit SNF1)
- COX20 (Cox20p)
- BNI1 (formin BNI1)
- RVB2 (RuvB family ATP-dependent DNA helicase reptin)
- EMW1 (tetratricopeptide repeat-containing protein EMW1)
- HRB1 (mRNA-binding protein)
- ATP5 (F1F0 ATP synthase subunit 5)
- ATP12 (ATP synthase complex assembly protein ATP12)
- VID24 (glucose-induced degradation complex subunit VID24)
